Organism: Saccharomyces cerevisiae S288C
Source: Gene Ontology annotations
Aspect: biological process
Evidence codes: IBA biological aspect of ancestor

Genes annotated directly (1):
- TFB5 (TFIIH complex subunit TFB5): involved in, IBA

GO term: nucleotide-excision repair, preincision complex assembly
The aggregation, arrangement and bonding together of proteins on DNA to form the multiprotein complex involved in damage recognition, DNA helix unwinding, and endonucleolytic cleavage at the site of DNA damage. This assembly occurs before the phosphodiester backbone of the damaged strand is cleaved 3' and 5' of the site of DNA damage.
Identifier: GO:0006294
Synonyms: nucleotide-excision repair, preincision complex formation
Parent terms: is a protein-DNA complex assembly; part of nucleotide-excision repair
